Organism: Homo sapiens
Source: MSigDB 2026.2.Hs, GO biological process

Members (131):
ZBTB7A, PIK3CB, ETS1, KCNQ1, PRMT1, IL6, FTH1, ACVR1B, ADAM17, HIF1A, PRKDC, CDK6, NEMP1, NCOA4, MPIG6B, ANKRD54, STAT3, AMPD3, JAK2, BRD1, ISG15, KMT2E, FLVCR1, G6PD, CEBPG,
MIMS2, SOD1, DYRK3, ATP5IF1, HMOX1, KLF1, HSPA1A, CASP3, MYB, PLEK2, NCKAP1L, RPS17, LDB1, DMTN, PTPN2, ABCB10, GLRX5, LYN, SLC1A5, ANXA1, MIR222, EPO, HBB, HBG2, INHBA,
MAPK14, MIR221, STAT5B, HMGB1, RPS19, KAT7, HCLS1, HBD, MAFB, KDM1A, RACGAP1, GATA1, ALAS2, SLC25A40, SLC15A4, HOXA5, IKZF1, ZFPM1, GLUL, UFL1, SPI1, ACIN1, MPL, ZFP36L1, HBG1,
FTL, SELENOW, HSPA1B, SLC25A38, KLF13, HBM, MTHFD1, AHSP, HCAR2, RHEX, HBZ, HBA1, ZFP36, HSPA9, ARNT, HBA2, TGFBR3, HBQ1, EPAS1, KIT, RPS24, ACVR2A, ZNF16, HSCB, LYAR,
P4HTM, CDK5RAP3, HMGB2, HBE1, FCAR, ID2, BTK, RPS14, SMIM1, INHA, PDE4B, TSPO2, TAL1, CDIN1, BAP1, FOXO3, TRAF3IP2, SH2B3, HIPK2, MIR486-1, XKR8, RCOR1, MFHAS1, VEGFA, PIK3CD,
MED1, SLC25A5, UBA5, STAT1, TRIM58, HEATR3

Gene list: GOBP_MYELOID_CELL_HOMEOSTASIS
myeloid cell homeostasis
Exact source: GO:0002262
